Organism: Homo sapiens
Source: Harmonizome dataset HuGE Navigator Gene-Phenotype Associations
Set type: phenotype
Association: gene-phenotype associations by automated GWAS curation
Measurement: genetic association by text-mining

Genes (19):
- ERCC1 (ERCC excision repair 1, endonuclease non-catalytic subunit)
- KRAS (KRas proto-oncogene, GTPase)
- KRT19 (keratin 19)
- BIRC5 (baculoviral IAP repeat containing 5)
- VEGFA (vascular endothelial growth factor A)
- CEACAM5 (CEA cell adhesion molecule 5)
- PIK3CA (phosphatidylinositol-4,5-bisphosphate 3-kinase catalytic subunit alpha)
- MUC1 (mucin 1, cell surface associated)
- SERPINE1 (serpin family E member 1)
- HIF1A (hypoxia inducible factor 1 subunit alpha)
- CNTNAP5 (contactin associated protein family member 5)
- GNAQ (G protein subunit alpha q)
- TRPM2 (transient receptor potential cation channel subfamily M member 2)
- GATA1 (GATA binding protein 1)
- KDR (kinase insert domain receptor)
- GNA11 (G protein subunit alpha 11)
- BRAF (B-Raf proto-oncogene, serine/threonine kinase)
- EPCAM (epithelial cell adhesion molecule)
- ADAM6 (ADAM metallopeptidase domain 6 (pseudogene))

Set: Neoplastic Cells, Circulating
